Abnormal Carpal Bone Morphology MP:0000554
Mus musculus, Enrichr library MGI Mammalian Phenotype Level 4 2024

Set type: genes associated with a phenotype
Resource: http://www.informatics.jax.org/

Genes (27):
Gdf6, Hoxd11, Mdga2, Hoxd13, Gdf5, Fmn1, Foxc1, Npr3, Cyp51, Chsy1, Smad3, Ccn3, Fbn2, Sall4, Colgalt1, Bmpr1b, Evx2, Fgfr1, Hoxa13, Lmbr1, Tbx5, Sall1, Hoxd12, Hoxa11, MORC2,
Hotair, Ift88
